Organism: Homo sapiens
Source: Enrichr library PFOCR Pathways 2023
Set type: genes read from a pathway figure of a published paper
Resource: https://pfocr.wikipathways.org/

Genes (9):
BMPR2, DROSHA, RHO, RHOA, SMAD4, SMAD7, TGFBR2, TRAF6, TRIM33

Gene set: PMC4027049 F2
Study: PMC4027049
